Organism: Homo sapiens
Source: Enrichr library DisGeNET
Set type: genes associated with a disease
Resource: https://www.disgenet.org

Genes (17):
CASC8 RAI2 DLEU1 CLPTM1L KLK2 MMP7 KLK3 ZBTB38 KLKP1 JAZF1 TERT ATF7IP SLC45A3 PHF19 BCL11A HNF1B TXLNG

Gene set: Prostate specific antigen measurement
